SNAI2 (snail family transcriptional repressor 2)
Homo sapiens, ChEA3 tissue library, skin

Content: genes co-expressed with the factor in samples of this tissue

Co-expressed genes (300):
TDO2, LRRC15, ARL4C, RP11-312P21.2, PCDHGC4, OLFML2B, PATL1, ATF7, SERTAD2, CCN4, PMEPA1, AC013410.2, RAB7A, ARHGAP21, MICAL2, S100A10, RAB23, PRRX1, ZFP36L1, TGFB3, IBSP, BHLHE40, PLXDC1, HGSNAT, DUSP7,
MXRA5, SULF2, KLF7, NCOA6, TPP1, RP11-100E13.3, ELF4, ARPC2, SPRED2, MMP11, GMFB, SH3PXD2B, RP3-389A20.5, ANTXR1, MS4A14, ADAM12, RUNX2, MYO1B, RP13-461N9.2, CAPNS1, TPM4, NR1D1, MTRNR2L9, CCNI, POSTN,
LSM12P1, SIRPA, HRK, CAV2, PARVA, MRPL35P2, SPOCK1, HIVEP2, CAMK2N1, EDNRA, B4GALT1, TICAM1, AMPH, ELK3, CCNK, KLF6, TEAD1, LIMS1, IL1A, C11orf24, GLI3, RP1-305G21.1, PPP1R18, DVL3, TSHZ3,
BASP1, BNC1, TBC1D20, HIVEP1, MSC, GBP7, LRRC32, MAP4K4, RBMS2, MMP14, KDELR2, MYOF, BET1L, SPSB1, RP11-648L3.1, GASK1B, NDUFA5P2, TFG, LIMA1, CCNYL1, LHFPL2, ABI3BP, PMP22, JCAD, RP11-359H3.4,
ANGPTL2, RAP1A, AIG1P1, TNFAIP1, KIRREL1, KLK4, PCDHGC3, CREB3L2, C3AR1, AGTR1, RFPL4AP3, MT-ND4L, KIAA1217, LPAR5, ASAP1, SLC25A43, F8A1, PTPRK, STON2, GORASP2, GXYLT2, PDLIM1, GNAS, RP11-456N14.6, KDM1B,
ITGB1P1, ZBED2, SLC43A3, RUNX1, GADD45A, BCL9L, VGLL4, IFI16, MAP4, PLEK2, PCDHGB7, RANBP3L, PRDM4, SOFU1, NAV1, BGN, SGCD, ELFN1, SLC38A5, AC011431.1, C1QTNF6, CCNG2, RP11-174C7.3, MSX2, SERINC2,
MFAP4, PALLD, TAB2, ETS1, ARCN1, SLC9A1, EFNB1, FSTL3, KRT5, ENPEP, CDH3, ADORA3, RAC1, GDNF, UNGP3, NRG1, RSU1, CTB-60B18.22, GSK3B, GALNT3, POPDC1, FERMT1, WASHC5, PXN, KLF10,
PTHLH, SLC7A8, IER5, AP2B1, SH3GLB1, BHLHE41, CYGB, RP11-19J3.5, IL17D, TFAP2A, SOX15, FKBP1A, NHSL2, MYADM, USB1, LGI3, MYC, PHLDA1, MT-ND5, LRRFIP1, UTP3, PRYP3, GSDME, WIPI1, ITGB4,
NCAM1, CHRAC1, WASF2, ANXA4, CHPF, APBB2, MXRA7, TEX2, LAMA3, MARVELD1, FGFBP1, ERF, CRHBP, ITGB6, MEF2D, PORCN, RAB31, SAP130, EHD4, DDI2, FNDC3B, RIMOC1, MSN, SERPINF1, MOB3B,
HNRNPUL2, ATP10D, CRTC2, DYRK3, TENM2, HOXA9, FGD6, RP11-392O18.2, LUZP1, NRP2, SSH1, TNFRSF1A, BCAR3, MTND4P12, NRBP1, CIAO2AP1, SORCS2, UBE2H, HORMAD1, AREG, RAB5B, AJUBA, FZD1, VPS37B, SEC63,
UAP1L1, FILIP1L, FOXJ2, STX18, BMPR2, TRPA1, RP11-512N21.1, PRICKLE3, TGFBR2, PPDPF, CCN1, IRS1, AKR1B10P1, MYO1D, COBLL1, MTUS1, HTRA1, CGB7, CTHRC1, GALNT5, LPCAT2, TYRP1, UBE2A, WNT7A, MINAR1,
IGSF10, ATP6V0C, RP11-529A4.7, SLC1A4, SMAD7, AK3P5, C1QTNF5, TFAP2E, ACTR2, CAPN1, FRS2, HERC3, DAB2, RELA, SP2, RP11-325O24.5, DENND2B, NUTM2E, CAPN2, BMP1, SLC16A13, RHOA, MDFI, PTPN18, PEDS1-UBE2V1
